Organism: Homo sapiens
Source: Harmonizome dataset Sanger Dependency Map Cancer Cell Line Proteomics
Set type: cell line
Association: gene-cell line associations by differential expression of genes across cell lines
Measurement: protein expression by mass spectrometry

Higher abundance (100):
ADAM10, ADGRG1, AGPS, AKAP12, AKR1B1, ALG2, ANKRD13A, APOL2, ARK2N, AURKAIP1, AZGP1, BCOR, BET1, BUD13, C5orf22, CACUL1, CAPZA2, CCDC127, CDS2, CLASP1, COA3, CRYZ, CTSD, DENND4C, DUS2,
ECI1, ERGIC1, EXOC1, GAL, GDF15, GHRH, GLS, GMNN, GPC1, HMOX1, HNRNPLL, IFT122, IGF2R, IL18R1, IMPA2, IVL, KMT2D, LNPEP, LOC101929615, LPCAT1, MED25, MED26, MET, MMAA, MRPL32,
NOTCH2, NQO2, NSMCE1, NSMCE4A, NUB1, ORC3, PALD1, PGRMC1, PHF3, PLCB4, PODXL, POLA1, PPFIA1, PPIF, PPWD1, PSAP, PTPRK, RAB18, RABEP1, RABGAP1, RBBP6, RNASET2, RNF185, SDE2, SETD7,
SFT2D2, SIRPA, SLAIN2, SLC1A5, SLC2A1, SMTN, SOD2, SPON1, SQSTM1, SSBP1, ST3GAL1, STIM1, STOML2, STX7, TLN2, TNS1, TOMM6, TOPBP1, TRIM27, UBAP1, UBE2H, UGT1A6, UXS1, ZC3HC1, ZCCHC8

Lower abundance (100):
- AGBL5 (AGBL carboxypeptidase 5)
- AIP (AHR interacting HSP90 co-chaperone)
- ALDH1L1 (aldehyde dehydrogenase 1 family member L1)
- AP1S1 (adaptor related protein complex 1 subunit sigma 1)
- APIP (APAF1 interacting protein)
- ASPM (assembly factor for spindle microtubules)
- ATPAF1 (ATP synthase mitochondrial F1 complex assembly factor 1)
- BET1L (Bet1 golgi vesicular membrane trafficking protein like)
- BLMH (bleomycin hydrolase)
- C19orf53 (chromosome 19 open reading frame 53)
- CDK9 (cyclin dependent kinase 9)
- CHD2 (chromodomain helicase DNA binding protein 2)
- CHERP (calcium homeostasis endoplasmic reticulum protein)
- CHMP1B (charged multivesicular body protein 1B)
- CHMP5 (charged multivesicular body protein 5)
- CRBN (cereblon)
- CSNK1D (casein kinase 1 delta)
- CSTF2T (cleavage stimulation factor subunit 2 tau variant)
- DPAGT1 (dolichyl-phosphate N-acetylglucosaminephosphotransferase 1)
- EIF4A2 (eukaryotic translation initiation factor 4A2)
- EML6 (EMAP like 6)
- ERCC3 (ERCC excision repair 3, TFIIH core complex helicase subunit)
- FAM162A (family with sequence similarity 162 member A)
- FAM91A1 (family with sequence similarity 91 member A1)
- GGA1 (golgi associated, gamma adaptin ear containing, ARF binding protein 1)
- GPALPP1 (GPALPP motifs containing 1)
- GPRC5A (G protein-coupled receptor class C group 5 member A)
- GPRC5C (G protein-coupled receptor class C group 5 member C)
- GSR (glutathione-disulfide reductase)
- H1-1 (H1.1 linker histone, cluster member)
- HAUS4 (HAUS augmin like complex subunit 4)
- HAUS6 (HAUS augmin like complex subunit 6)
- HSP90AB4P (heat shock protein 90 alpha family class B member 4, pseudogene)
- IFT27 (intraflagellar transport 27)
- INPP4A (inositol polyphosphate-4-phosphatase type I A)
- INTS4 (integrator complex subunit 4)
- LOC105371242
- LONP2 (lon peptidase 2, peroxisomal)
- LYRM4 (LYR motif containing 4)
- MED18 (mediator complex subunit 18)
- MEN1 (menin 1)
- MESTP1 (mesoderm specific transcript pseudogene 1)
- MKRN2 (makorin ring finger protein 2)
- MRPL51 (mitochondrial ribosomal protein L51)
- MTHFR (methylenetetrahydrofolate reductase)
- MVD (mevalonate diphosphate decarboxylase)
- NAA20 (N-alpha-acetyltransferase 20, NatB catalytic subunit)
- NAA30 (N-alpha-acetyltransferase 30, NatC catalytic subunit)
- NHERF2 (NHERF family PDZ scaffold protein 2)
- NR2C2 (nuclear receptor subfamily 2 group C member 2)
- NRP2 (neuropilin 2)
- NSL1 (NSL1 component of MIS12 kinetochore complex)
- NT5DC2 (5'-nucleotidase domain containing 2)
- NUDT11 (nudix hydrolase 11)
- OTUD7B (OTU deubiquitinase 7B)
- OXNAD1 (oxidoreductase NAD binding domain containing 1)
- PAIP1 (poly(A) binding protein interacting protein 1)
- PCBD2 (pterin-4 alpha-carbinolamine dehydratase 2)
- PI4K2B (phosphatidylinositol 4-kinase type 2 beta)
- PIK3R4 (phosphoinositide-3-kinase regulatory subunit 4)
- PIP4K2C (phosphatidylinositol-5-phosphate 4-kinase type 2 gamma)
- PITPNA (phosphatidylinositol transfer protein alpha)
- POLR3A (RNA polymerase III subunit A)
- POLR3D (RNA polymerase III subunit D)
- PPP4R2 (protein phosphatase 4 regulatory subunit 2)
- PSPC1 (paraspeckle component 1)
- PTP4A2 (protein tyrosine phosphatase 4A2)
- PTPRG (protein tyrosine phosphatase receptor type G)
- PTPRU (protein tyrosine phosphatase receptor type U)
- PUM1 (pumilio RNA binding family member 1)
- PURA (purine rich element binding protein A)
- RAB11B (RAB11B, member RAS oncogene family)
- RANBP6 (RAN binding protein 6)
- RANBP9 (RAN binding protein 9)
- RBM27 (RNA binding motif protein 27)
- RBPJ (recombination signal binding protein for immunoglobulin kappa J region)
- RCOR3 (REST corepressor 3)
- RIN1 (Ras and Rab interactor 1)
- RMI2 (RecQ mediated genome instability 2)
- RPIA (ribose 5-phosphate isomerase A)
- RPP14 (ribonuclease P/MRP subunit p14)
- RSRC2 (arginine and serine rich coiled-coil 2)
- SAAL1 (serum amyloid A like 1)
- SBF1 (SET binding factor 1)
- SCML2 (Scm polycomb group protein like 2)
- SETD2 (SET domain containing 2, histone lysine methyltransferase)
- SKIC2 (SKI2 subunit of superkiller complex)
- SKIC3 (SKI3 subunit of superkiller complex)
- STK4 (serine/threonine kinase 4)
- TBC1D9B (TBC1 domain family member 9B)
- TIMELESS (timeless circadian regulator)
- TMED1 (transmembrane p24 trafficking protein 1)
- TMEM65 (transmembrane protein 65)
- TRAPPC4 (trafficking protein particle complex subunit 4)
- TRBV7-6 (T cell receptor beta variable 7-6)
- TYK2 (tyrosine kinase 2)
- VKORC1L1 (vitamin K epoxide reductase complex subunit 1L1)
- VPS72 (vacuolar protein sorting 72 homolog)
- WDR82 (WD repeat domain 82)
- ZDHHC20 (zDHHC palmitoyltransferase 20)

Set: KMRC-20
cell line derived from Kidney Carcinoma Tumour (Cell Model Passports, SIDM00609)
Link: https://cellmodelpassports.sanger.ac.uk/passports/SIDM00609
